thermosensory behavior
Sus scrofa, Gene Ontology annotations

Behavior that is dependent upon the sensation of temperature.

Identifier: GO:0040040
Synonyms: behavioral response to temperature stimulus; behavioural response to temperature stimulus; thermosensory behaviour
Parent terms: is a behavior; is a response to temperature stimulus
Aspect: biological process
Evidence codes: IEA electronic annotation

Genes annotated directly (1):
- SCN11A (sodium voltage-gated channel alpha subunit 11): involved in, IEA
